GO term: homologous chromosome orientation in meiotic metaphase I
Species: Saccharomyces cerevisiae S288C
Database: Gene Ontology annotations
Description: The cell cycle process in which the sister centromeres and kinetochores of one chromosome are fused and orientated so the chromosomes attach to microtubules that emanate from the same spindle pole. This process ensures that homologous l chromosomes are segregated at anaphase of meiosis I.
Identifier: GO:0031619
Parent terms: is a chromosome localization; part of meiotic metaphase I homologous chromosome alignment
Aspect: biological process
Evidence codes: ISS sequence or structural similarity

Genes annotated directly (1):
- KRE28 (Kre28p): involved in, ISS
